Organism: Drosophila melanogaster
Source: Gene Ontology annotations
Aspect: molecular function
Evidence codes: IBA biological aspect of ancestor; IDA direct assay; IMP mutant phenotype; ISS sequence or structural similarity

Genes annotated directly (2):
- Swip-1 (Swiprosin-1): enables, IDA PMID:35524157; ISS
- Stim (Stromal interaction molecule): enables, IMP PMID:15866891

Genes annotated directly: enables, IBA (9):
Sytbeta, CG32086, Syt7, CG33489, Syt12, Syt4, CG33490, Syt1, Sytalpha

GO term: calcium ion sensor activity
Binding to and responding, e.g. by conformational change, to changes in the cellular level of calcium ions (Ca2+).
Identifier: GO:0061891
Parent terms: is a metal ion sensor activity
